# Cysteine and methionine metabolism

Organism: Rattus norvegicus
Source: miEAA, KEGG mature

microRNAs (4):
rno-miR-133a-3p, rno-miR-378a-3p, rno-miR-1-3p, rno-miR-29b-3p
